# abnormal frontal lobe morphology

Organism: Mus musculus
Source: Mouse Genome Informatics, Mammalian Phenotype annotations of single-gene genotypes

any structural anomaly of the anterior part of the cerebral hemisphere

Genes whose perturbation gives this phenotype (13):
- Atp7b (ATPase, copper transporting, beta polypeptide): Atp7b<tx-J>/Atp7b<tx-J>
- Chd7 (chromodomain helicase DNA binding protein 7): Chd7<Coa1>/Chd7<+> PMID:22658483
- Chmp2b (charged multivesicular body protein 2B): Chmp2b<tm1.1Hiok>/Chmp2b<+> PMID:34130995
- Fes (Fes proto-oncogene, tyrosine kinase): Fes<tm2Mcs>/Fes<+> PMID:11977979
- Fgf2 (fibroblast growth factor 2): Fgf2<tm1Bas>/Fgf2<tm1Bas> PMID:9576942
- Grn (granulin): Grn<tm1.1Hiok>/Grn<+> PMID:34130995
- Manba (mannosidase, beta A, lysosomal): Manba<tm1Khf>/Manba<tm1Khf> PMID:16377659
- Mapk8ip3 (mitogen-activated protein kinase 8 interacting protein 3): Mapk8ip3<tm1Plhn>/Mapk8ip3<tm1Plhn> PMID:15572149
- Rb1 (RB transcriptional corepressor 1): Rb1<tm1Mlh>/Rb1<tm1Mlh> PMID:1406937; Rb1<tm2Mlh>/Rb1<tm2Mlh> PMID:1406937
- Sod2 (superoxide dismutase 2, mitochondrial): Sod2<tm1Cje>/Sod2<tm1Cje> PMID:15721992
- Tardbp (TAR DNA binding protein): Tardbp<tm1.1Hiok>/Tardbp<+> PMID:34130995
- Vcp (valosin containing protein): Vcp<tm1.1Hiok>/Vcp<+> PMID:34130995
- Wnt1 (WNT family member 1): Wnt1<tm1Mrc>/Wnt1<tm1Mrc> PMID:2202907

Further genes annotated to more specific terms (8):
Kptn Magee2 Pcdha Kcnq2 Mecp2 Tubb2b Trappc9 Tubb2a

Identifier: MP:0000798
Parent terms: is a abnormal cerebral hemisphere morphology
Child terms with annotated genes: abnormal precentral gyrus morphology (11); abnormal orbitofrontal cortex morphology (1)
